Disease: primary hyperoxaluria type 1
Species: Mus musculus
Database: Alliance of Genome Resources disease annotations
Description: A primary hyperoxaluria characterized by failure to transaminate glyoxylate resulting in accumulation of calcium oxalate in various tissues that has material basis in homozygous or compound heterozygous mutation in the AGXT gene on chromosome 2q37.3.
Identifier: DOID:0111670
Synonyms: alanine-glyoxylate aminotransferase deficiency; glycolic aciduria; Hepatic AGT Deficiency; HP1; Oxalosis 1; oxalosis I
Parent terms: is a primary hyperoxaluria
Evidence codes: IEA electronic annotation; TAS traceable author statement

Associated genes (1):
- Agxt (alanine-glyoxylate aminotransferase): implicated, TAS (Agxt<tm1Ull>) PMID:17110443; TAS (Agxt<tm1Ull>) PMID:31821850 | implicated via orthology, IEA based on AGXT (Hsa), Agxt (Dme)
